OR2T35
Homo sapiens, Harmonizome dataset Pathway Commons Protein-Protein Interactions

olfactory receptor, family 2, subfamily T, member 35. Olfactory receptors interact with odorant molecules in the nose, to initiate a neuronal response that triggers the perception of a smell. The olfactory receptor proteins are members of a large family of G-protein-coupled receptors (GPCR) arising from single coding-exon genes. Olfactory receptors share a 7-transmembrane domain structure with many neurotransmitter and hormone receptors and are responsible for the recognition and G protein-mediated transduction of odorant signals. The olfactory receptor gene family is the largest in the genome. The nomenclature assigned to the olfactory receptor genes and proteins for this organism is independent of other organisms. [provided by RefSeq, Jul 2008] (NCBI Entrez Gene Database, 403244)

Link: http://www.ncbi.nlm.nih.gov/gene/403244
Set type: interacting protein
Association: protein-protein associations from low-throughput or high-throughput protein-protein interaction data
Measurement: association by data aggregation

Genes (2):
- BAG3 (BAG cochaperone 3)
- CUL3 (cullin 3)
